Set: bex2
Organism: Homo sapiens
Source: Harmonizome dataset GeneRIF Biological Term Annotations
Set type: biological term
Association: gene-biological term associations from literature-supported statements describing functions of genes
Measurement: association by literature curation
brain expressed X-linked 2. This gene belongs to the brain expressed X-linked gene family. The encoded protein interacts with the transcription factor LIM domain only 2 in a DNA-binding complex that recognizes the E-box element and promotes transcription. This gene has been found to be a tumor suppressor that is silenced in human glioma. In breast cancer cells, this gene product modulates apoptosis in response to estrogen and tamoxifen, and enhances the anti-proliferative effect of tamoxifen. Multiple transcript variants encoding different isoforms have been found for this gene. [provided by RefSeq, Dec 2009] (NCBI Entrez Gene Database, 84707)

Genes (10):
CADM1 LGALS1 TIMP3 RELA KMT2A SMARCB1 CTNNB1 BEX2 JUN BEX1
